Organism: Mus musculus
Source: MSigDB 2026.2.Mm, Mammalian Phenotype Ontology

Members (9):
- Npr1 (natriuretic peptide receptor 1)
- Plod1 (procollagen-lysine, 2-oxoglutarate 5-dioxygenase 1)
- Col1a1 (collagen, type I, alpha 1)
- Mus81 (MUS81 structure-specific endonuclease subunit)
- Fbn1 (fibrillin 1)
- Tgfbr2 (transforming growth factor, beta receptor II)
- Col3a1 (collagen, type III, alpha 1)
- Pkd1 (polycystin 1, transient receptor potential channel interacting)
- Tgfbr1 (transforming growth factor, beta receptor I)

Set: MP_AORTIC_DISSECTION
a pathologic process, characterized by splitting of the media layer of the aorta, which leads to formation of a dissecting aneurysm
Exact source: MP:0004044
